Organism: Homo sapiens
Source: Harmonizome dataset COSMIC Cell Line Gene CNV Profiles
Set type: cell line
Association: gene-cell line associations by copy number variation of gene across cell lines
Measurement: copy number variation by microarray

High copy number (99):
CCDC116, YPEL1, YDJC, LINC00895, PPIL2, SEPT5-GP1BB, MIR301B, MIR130B, GNB1L, TBX1, RTL10, UBE2L3, SDF2L1, MIR1286, LOC388849, MIR4761, TANGO2, LINC00896, MIR185, COMT, RTN4R, TXNRD2, ARVCF, LOC284865, MIR3618,
TRMT2A, TMEM191B, PI4KAP2, TMEM191C, USP41P, MIR1306, DGCR6L, PI4KAP1, RANBP1, RIMBP3, ZDHHC8, DGCR8, POM121L8P, RIMBP3C, HIC2, GGT2P, ZNF74, POM121L7P, MED15, BCRP2, SCARF2, KLHL22, P2RX6P, TMEM191A, POM121L4P,
SERPIND1, SNAP29, SLC7A4, PI4KA, THAP7, LRRC74BNL, LZTR1, CRKL, AIFM3, P2RX6, THAP7-AS1, NUP155, GDNF-AS1, CPLANE1, MIR4637, LOC100130744, ANKH, DNAH5, WDR70, GDNF, OTULINL, TRIO, LOC646719, NIPBL, LOC340107,
VPREB1, PRAME, LOC648691, ZNF280B, ZNF280A, TOP3B, PPM1F, MAPK1, BCR, LSP1P3, CDH6, PRDM9, CDH10, PMCHL1, CDH9, CDH18, GUSBP1, CDH12, IGHG1, IGHE, IGHD, ADAM6, FAM30A, LINC00226

Low copy number (2):
SBNO2, MRGPRX1

Set: CAL-12T
